GO term: intracellularly gated calcium channel activity
Species: Canis lupus familiaris
Database: Gene Ontology annotations
Description: Enables the transmembrane transfer of a calcium ion by a channel that opens when a specific intracellular ligand has been bound by the channel complex or one of its constituent parts.
Identifier: GO:0015278
Synonyms: calcium-release channel activity
Parent terms: is a intracellularly ligand-gated monoatomic ion channel activity; is a ligand-gated calcium channel activity
Child terms with annotated genes: inositol 1,4,5-trisphosphate-gated calcium channel activity (3); calcium-induced calcium release activity (5); NAADP-sensitive calcium-release channel activity (5)
Aspect: molecular function
Evidence codes: IBA biological aspect of ancestor; IEA electronic annotation; ISS sequence or structural similarity

Genes annotated directly (2):
- TRPA1 (transient receptor potential cation channel subfamily A member 1): enables, IBA; IEA
- TRPV1 (transient receptor potential cation channel subfamily V member 1): enables, ISS

Genes annotated directly: enables, IEA (4):
- ITPR2 (inositol 1,4,5-trisphosphate receptor type 2)
- RYR2 (ryanodine receptor 2)
- RYR3 (ryanodine receptor 3)
- TRPM2 (transient receptor potential cation channel subfamily M member 2)

Further genes annotated to more specific terms (10):
- BNIP1 (BCL2 interacting protein 1)
- ITPR1 (inositol 1,4,5-trisphosphate receptor type 1)
- ITPR3 (inositol 1,4,5-trisphosphate receptor type 3)
- MCOLN1 (mucolipin TRP cation channel 1)
- MCOLN2 (mucolipin TRP cation channel 2)
- MCOLN3 (mucolipin TRP cation channel 3)
- PKD2 (polycystin 2, transient receptor potential cation channel)
- RYR1 (ryanodine receptor 1)
- TPCN1 (two pore segment channel 1)
- TPCN2 (two pore segment channel 2)
